valve
Homo sapiens, Harmonizome dataset GeneRIF Biological Term Annotations

Set type: biological term
Association: gene-biological term associations from literature-supported statements describing functions of genes
Measurement: association by literature curation

Genes (125):
- AGTR1 (angiotensin II receptor type 1)
- PRKCB (protein kinase C beta)
- IL18 (interleukin 18)
- LCN2 (lipocalin 2)
- TGFB2 (transforming growth factor beta 2)
- TNNT2 (troponin T2, cardiac type)
- EDNRB (endothelin receptor type B)
- TGFBR2 (transforming growth factor beta receptor 2)
- JAG1 (jagged canonical Notch ligand 1)
- FMR1 (fragile X messenger ribonucleoprotein 1)
- PTPN11 (protein tyrosine phosphatase non-receptor type 11)
- NOTCH1 (notch receptor 1)
- LPA (lipoprotein(a))
- IL6 (interleukin 6)
- TLR4 (toll like receptor 4)
- AXIN1 (axin 1)
- FN1 (fibronectin 1)
- GGCX (gamma-glutamyl carboxylase)
- UTS2 (urotensin 2)
- MMP9 (matrix metallopeptidase 9)
- IFNG (interferon gamma)
- SCX (scleraxis bHLH transcription factor)
- ELN (elastin)
- CRP (C-reactive protein)
- IL33R (interleukin 33 receptor)
- VDR (vitamin D receptor)
- FBLN1 (fibulin 1)
- HSPB1 (heat shock protein family B (small) member 1)
- TIMP2 (TIMP metallopeptidase inhibitor 2)
- PLAU (plasminogen activator, urokinase)
- PLA2G7 (phospholipase A2 group VII)
- CXCR4 (C-X-C motif chemokine receptor 4)
- MUC16 (mucin 16, cell surface associated)
- APLN (apelin)
- MAPK3 (mitogen-activated protein kinase 3)
- PLTP (phospholipid transfer protein)
- MTHFR (methylenetetrahydrofolate reductase)
- MMP1 (matrix metallopeptidase 1)
- RCAN1 (regulator of calcineurin 1)
- TNFSF11 (TNF superfamily member 11)
- PDIA2 (protein disulfide isomerase family A member 2)
- FOXC2 (forkhead box C2)
- F2 (coagulation factor II, thrombin)
- CYP4F2 (cytochrome P450 family 4 subfamily F member 2)
- AGT (angiotensinogen)
- SOST (sclerostin)
- SMAD4 (SMAD family member 4)
- PTH (parathyroid hormone)
- ITGA9 (integrin subunit alpha 9)
- MMP3 (matrix metallopeptidase 3)
- TNFRSF12A (TNF receptor superfamily member 12A)
- GATA5 (GATA binding protein 5)
- BMP4 (bone morphogenetic protein 4)
- ICAM1 (intercellular adhesion molecule 1)
- MAPK1 (mitogen-activated protein kinase 1)
- EDNRA (endothelin receptor type A)
- NOG (noggin)
- TGFB1 (transforming growth factor beta 1)
- UGDH (UDP-glucose 6-dehydrogenase)
- COL3A1 (collagen type III alpha 1 chain)
- CYP2C9 (cytochrome P450 family 2 subfamily C member 9)
- CXCL8 (C-X-C motif chemokine ligand 8)
- ENG (endoglin)
- SP7 (Sp7 transcription factor)
- SLC34A2 (solute carrier family 34 member 2)
- MMP2 (matrix metallopeptidase 2)
- NPR2 (natriuretic peptide receptor 2)
- MAS1 (MAS1 proto-oncogene, G protein-coupled receptor)
- CNR2 (cannabinoid receptor 2)
- SLC20A1 (solute carrier family 20 member 1)
- EDN1 (endothelin 1)
- VEGFA (vascular endothelial growth factor A)
- NPPC (natriuretic peptide C)
- MGP (matrix Gla protein)
- SELPLG (selectin P ligand)
- APOB (apolipoprotein B)
- SMAD2 (SMAD family member 2)
- CD44 (CD44 molecule (IN blood group))
- NPPB (natriuretic peptide B)
- FBN1 (fibrillin 1)
- RB1 (RB transcriptional corepressor 1)
- FLNA (filamin A)
- PLAUR (plasminogen activator, urokinase receptor)
- HLA-B (major histocompatibility complex, class I, B)
- ATP6AP2 (ATPase H+ transporting accessory protein 2)
- IL1R1 (interleukin 1 receptor type 1)
- APOA1 (apolipoprotein A1)
- VWF (von Willebrand factor)
- PTK2 (protein tyrosine kinase 2)
- TWIST1 (twist family bHLH transcription factor 1)
- TNFSF10 (TNF superfamily member 10)
- PLAT (plasminogen activator, tissue type)
- TLR2 (toll like receptor 2)
- ACE (angiotensin I converting enzyme)
- IL18BP (interleukin 18 binding protein)
- SELP (selectin P)
- MTRR (5-methyltetrahydrofolate-homocysteine methyltransferase reductase)
- TNNI3 (troponin I3, cardiac type)
- APOE (apolipoprotein E)
- ADAMTS13 (ADAM metallopeptidase with thrombospondin type 1 motif 13)
- APLNR (apelin receptor)
- MIR30B (microRNA 30b)
- P2RY2 (purinergic receptor P2Y2)
- VKORC1 (vitamin K epoxide reductase complex subunit 1)
- DLX5 (distal-less homeobox 5)
- AKT1 (AKT serine/threonine kinase 1)
- GGT1 (gamma-glutamyltransferase 1)
- DKK1 (dickkopf Wnt signaling pathway inhibitor 1)
- AHSG (alpha 2-HS glycoprotein)
- PARP1 (poly(ADP-ribose) polymerase 1)
- ALOX5 (arachidonate 5-lipoxygenase)
- AGER (advanced glycosylation end-product specific receptor)
- ACE2 (angiotensin converting enzyme 2)
- CNR1 (cannabinoid receptor 1)
- NPPA (natriuretic peptide A)
- RPS6KB1 (ribosomal protein S6 kinase B1)
- NOS3 (nitric oxide synthase 3)
- ENPP1 (ectonucleotide pyrophosphatase/phosphodiesterase 1)
- NFATC1 (nuclear factor of activated T cells 1)
- BGN (biglycan)
- TNF (tumor necrosis factor)
- SPP1 (secreted phosphoprotein 1)
- FGF2 (fibroblast growth factor 2)
- SOD3 (superoxide dismutase 3)
- GLA (galactosidase alpha)
